Set: GOBP_PYRIMIDINE_NUCLEOSIDE_TRIPHOSPHATE_METABOLIC_PROCESS
Species: Mus musculus
Database: MSigDB 2026.2.Mm, GO biological process
Description: pyrimidine nucleoside triphosphate metabolic process
Exact source: GO:0009147

Members (26):
- Nme2 (NME/NM23 nucleoside diphosphate kinase 2)
- Cdadc1 (cytidine and dCMP deaminase domain containing 1)
- Entpd7 (ectonucleoside triphosphate diphosphohydrolase 7)
- Ak3 (adenylate kinase 3)
- Nme1 (NME/NM23 nucleoside diphosphate kinase 1)
- Cad (carbamoyl-phosphate synthetase 2, aspartate transcarbamylase, and dihydroorotase)
- Nme3 (NME/NM23 nucleoside diphosphate kinase 3)
- Cmpk1 (cytidine/uridine monophosphate kinase 1)
- Tyms (thymidylate synthase)
- Uck1 (uridine-cytidine kinase 1)
- Nme4 (NME/NM23 nucleoside diphosphate kinase 4)
- Entpd4 (ectonucleoside triphosphate diphosphohydrolase 4)
- Nme6 (NME/NM23 nucleoside diphosphate kinase 6)
- Nme9 (NME/NM23 family member 9)
- Tbpl1 (TATA box binding protein-like 1)
- Ctps1 (cytidine 5'-triphosphate synthase 1)
- Dtymk (deoxythymidylate kinase)
- Nme7 (NME/NM23 family member 7)
- Dctpp1 (dCTP pyrophosphatase 1)
- Nme5 (NME/NM23 family member 5)
- Ctps2 (cytidine 5'-triphosphate synthase 2)
- Cmpk2 (cytidine/uridine monophosphate kinase 2)
- Uck2 (uridine-cytidine kinase 2)
- Umps (uridine monophosphate synthetase)
- Dhodh (dihydroorotate dehydrogenase)
- Dut (deoxyuridine triphosphatase)
